Organism: Mus musculus
Source: CellMarker 2.0
Tissue: Muscle
Condition: normal

Marker genes (2):
- Acta1 (actin alpha 1, skeletal muscle): experiment (PMID 35439171)
- Ckm (creatine kinase, muscle): experiment (PMID 35439171)

Cell type: Myocyte, Muscle
Cell Ontology: CL:0000187
Papers: An estrogen-sensitive fibroblast population drives abdominal muscle fibrosis in an inguinal hernia mouse model. JCI insight 2022 (PMID 35439171)
